# Hematopoietic stem cell, Peripheral blood

Organism: Homo sapiens
Source: CellMarker 2.0
Tissue: Peripheral blood
Condition: normal

Marker genes (3):
- SOX4 (SRY-box transcription factor 4): experiment (PMID 33363531)
- CD34 (CD34 molecule): experiment (PMID 19485404, 33936072)
- CD59 (CD59 molecule (CD59 blood group)): experiment (PMID 34620862)

Cell Ontology: CL:0000037
Papers: High-density microcavity array for cell detection: single-cell analysis of hematopoietic stem cells in peripheral blood mononuclear cells. Analytical chemistry 2009 (PMID 19485404) | Single Cell Transcriptomics Implicate Novel Monocyte and T Cell Immune Dysregulation in Sarcoidosis. Frontiers in immunology 2020 (PMID 33363531) | Single-Cell RNA Sequencing Analysis of the Immunometabolic Rewiring and Immunopathogenesis of Coronavirus Disease 2019. Frontiers in immunology 2021 (PMID 33936072) | Efficient and precise single-cell reference atlas mapping with Symphony. Nature communications 2021 (PMID 34620862)
